MP_ABNORMAL_BILE_DUCT_DEVELOPMENT
Mus musculus, MSigDB 2026.2.Mm, Mammalian Phenotype Ontology

incomplete or aberrant differentiation of the channels that secrete bile from the liver to the gall bladder and intestines

Exact source: MP:0002929

Members (15):
- Anks6 (ankyrin repeat and sterile alpha motif domain containing 6)
- Arl3 (ADP-ribosylation factor-like 3)
- B9d1 (B9 protein domain 1)
- Gpbar1 (G protein-coupled bile acid receptor 1)
- Hes1 (hes family bHLH transcription factor 1)
- Jag1 (jagged 1)
- Jun (Jun proto-oncogene, AP-1 transcription factor subunit)
- Mks1 (MKS transition zone complex subunit 1)
- Notch2 (notch 2)
- Onecut1 (one cut domain, family member 1)
- Onecut2 (one cut domain, family member 2)
- Pdx1 (pancreatic and duodenal homeobox 1)
- Pkhd1 (polycystic kidney and hepatic disease 1)
- Rpgrip1l (Rpgrip1-like)
- Sox17 (SRY (sex determining region Y)-box 17)
